# COX5A

Organism: Homo sapiens
Source: Harmonizome dataset Pathway Commons Protein-Protein Interactions
Set type: interacting protein
Association: protein-protein associations from low-throughput or high-throughput protein-protein interaction data
Measurement: association by data aggregation

cytochrome c oxidase subunit Va. Cytochrome c oxidase (COX) is the terminal enzyme of the mitochondrial respiratory chain. It is a multi-subunit enzyme complex that couples the transfer of electrons from cytochrome c to molecular oxygen and contributes to a proton electrochemical gradient across the inner mitochondrial membrane. The complex consists of 13 mitochondrial- and nuclear-encoded subunits. The mitochondrially-encoded subunits perform the electron transfer of proton pumping activities. The functions of the nuclear-encoded subunits are unknown but they may play a role in the regulation and assembly of the complex. This gene encodes the nuclear-encoded subunit Va of the human mitochondrial respiratory chain enzyme. A pseudogene COX5AP1 has been found in chromosome 14q22. [provided by RefSeq, Jul 2008] (NCBI Entrez Gene Database, 9377)

Genes (411):
EPHX1, OCIAD2, TMED2, RPS4X, ATP2A2, GID8, COX7B, HNRNPDL, PRKDC, TMX1, NAP1L1, STX1B, TMEM223, XPOT, RPL36, MLF2, RAB6A, COX6B1, MDM2, STXBP1, CCT2, ATP5MK, RAB21, FBN2, TRIM28,
RAB7A, NDUFS5, UGGT1, ATXN10, DNAJC11, UQCRC1, NTM, SLC25A4, PHGDH, EEF1B2, PRDX4, TXN, IMPDH2, LMAN1, RPL8, VHL, BSG, AIFM1, RAB14, KPNB1, RPL3, SACM1L, COX7C, NDUFB10, COX15,
PPP2CB, RPL23A, FKBP8, SEPTIN7, ERLIN2, ARCN1, TMEM70, UQCRFS1, YBX1, ATP5MF, OSBPL8, HNRNPA0, SYP, LYPLAL1, RPL21, COX6A2, ZMPSTE24, ST13, NDUFS3, DAD1, AURKB, CLPX, ALG1, RANBP9, TIMMDC1,
RAB8A, TMEM109, TNPO3, STAT2, BCAP31, KIAA2013, HSP90AA1, SLC25A18, VDAC3, TMED10, MARS1, PGRMC2, CLPP, PDIA3, CCDC85C, MLLT11, PABPC1, RPL29, ASPH, SIRPA, NDUFS7, SLC25A5, MMGT1, BAX, COX14,
NDUFS1, RUVBL2, CLTC, SFXN1, SMIM20, NDUFB8, ATP5PD, SEC61A1, COPS6, CMC1, HADHB, SLC37A4, SYNJ2BP, COX5B, HTT, TUBB4A, RFT1, RUVBL1, GCN1, ATP5F1A, RPL5, SLC25A1, DNAJA1, DNAJA2, ALDOC,
ACTB, ATXN2L, TECR, VDAC2, CPT2, VAT1, CCDC124, TUBB2A, TMEM33, RPS6, PLSCR1, CD59, RPL13, TMEM177, LMAN2, CSE1L, DHCR7, EIF4A1, TOMM22, SRSF2, TUBB, TIMM10, RPL35, UQCRB, TMBIM4,
SMC4, ECPAS, CHCHD3, PRNP, SCAMP3, GFAP, BZW1, TIMM21, ABHD12, RPL6, NEGR1, CLTA, XPO1, GNAZ, NUCLEOLIN, COX6C, ALYREF, COX6A1, SRPRB, RAD23A, RAC1, SLC25A6, SLC25A10, COA1, COX16,
AFG3L2, GNAO1, COX4I1, PTRH2, NDUFV1, SNRPF, MTA2, ACOT8, VDAC1, CKAP4, CCDC47, SYT2, RPL22, PINX1, YWHAZ, CALM1, CYB5B, FAM162A, PCNA, CYC1, STIP1, ESYT2, NDUFAF4, TOMM70, RAB5C,
HSPBP1, SV2A, RPL4, CA4, SSR3, RPLP2, VIM, HSPA6, TM9SF2, RPL12, COXFA4, EPB41L3, GIGYF1, XPO5, ATP5PF, FBXO6, RAB10, SEC61B, ATP5MG, TFRC, TIMM23, TOMM40, UBC, CYB5R3, RPLP1,
RPL26, CDIPT, SPTLC1, ERLEC1, RPL15, DIRAS2, SEL1L, AUP1, GNB2, SEC22B, EEF1G, ELOC, C3, STOML2, PPP2R1B, TUBB4B, RAB11A, HACD3, ATP1A1, NDUFA13, FANCI, RPS3A, SLC25A11, PLP1, HNRNPK,
YWHAB, CNTN1, KRTCAP2, SLC25A13, RDH13, EMD, STX1A, PPP2R5C, TMEM205, UQCRH, RPL19, HNRNPM, ENDOD1, RPL7, GNB3, CCT7, CANX, POLR2H, DHRS7, GTF3C5, SNAP25, SDF4, DNAJC7, NDUFA9, PHB2,
SYNGR1, SLC3A2, CLPB, CHP1, NDUFAF3, SSR1, ATP5F1D, DNAJB1, NDUFAF1, PHB1, CCT5, TAGLN2, ELOB, SFXN4, COA3, DAP3, RPL27, UBE2C, GTF3C3, DPYSL2, NDUFC2, SLC25A3, RCN2, PGRMC1, RAB1B,
LRPPRC, SLC16A1, DNAJA4, RPL23, ATP5PO, FAM186B, NELFCD, RPL18, CHCHD6, SURF1, NDUFB9, PPP2R1A, CNP, BASP1, CYCS, XRCC5, COX11, ZNG1F, IRS4, VAMP3, HNRNPD, MMS19, SSR4, EEF2, LAMP1,
ECSIT, ATP5F1C, SLC1A5, EPRS1, SDHA, NOMO3, TNS2, NDUFA8, RPS28, IRAK1, RPN2, TPP1, IARS1, PARP1, RPS27, SERBP1, RBBP4, UQCRC2, VAPA, DPM1, MAVS, NPTN, SKP1, CEPT1, RANBP1,
HSP90AB1, NIPSNAP1, NDUFA5, RPSA, HTRA1, TXNDC5, C1QBP, TUBB6, TIMM50, OPCML, UFL1, SLC6A1, ATP1B3, COX17, KPNA2, DHRS7B, STUB1, GNB1, PCYOX1, NUP205, HSD17B12, PSMD6, PCBP2, SCO2, IMMT,
OMA1, LETM1, PCBP1, YWHAG, SCO1, SLC25A12, PSMD2, TUBB3, BAG2, TNPO2, HM13, LANCL1, VCP, PNKD, ATP5PB, POLDIP2, M6PR, EIF2S1, PPP6C, ARL8A, RPS14, GPM6A, USP7, MAIP1, SLC38A2,
TTC1, YWHAE, FANCD2, TARS2, STAT3, THY1, RPL17, COX7A2, MAD2L1, RPN1, HADHA

Link: http://www.ncbi.nlm.nih.gov/gene/9377
